Set: endoderm formation (GO:0001706)
Species: Danio rerio
Database: FishEnrichr library GO Biological Process 2018
Set type: genes annotated to a Gene Ontology biological process

Genes (23):
col12a1a, eomesa, mxtx2, gata5, sox32, acvr1ba, lhx1a, apela, aplnrb, foxh1, pou5f3, cdx1b, hnf1ba, dusp4, mixl1, col12a1b, aplnra, tdgf1, dusp2, dand5, dyrk1b, nanog, dhx16
